# Inclusion body myositis

Organism: Homo sapiens
Source: Enrichr library Jensen DISEASES
Set type: genes associated with a disease
Resource: http://diseases.jensenlab.org/

Genes (9):
APP ATP7A FKRP ICOSLG MORC3 NT5C1A PABPN1 STX10 UNC45B
